Organism: Schizosaccharomyces pombe
Source: Gene Ontology annotations
Aspect: biological process
Evidence codes: EXP inferred from experiment

Genes annotated directly (1):
- pph3 (serine/threonine protein phosphatase): involved in, EXP (happens during mitotic G1 phase) PMID:31895039

GO term: positive regulation of sister chromatid cohesion
Any process that activates or increases the frequency, rate or extent of sister chromatid cohesion.
Identifier: GO:0045876
Synonyms: up regulation of sister chromatid cohesion; up-regulation of sister chromatid cohesion; upregulation of sister chromatid cohesion
Parent terms: is a regulation of sister chromatid cohesion; is a positive regulation of cell cycle process; is a positive regulation of chromosome organization
Regulates: positively regulates sister chromatid cohesion
